neurodevelopmental disorder with hypotonia, poor growth, dysmorphic facies, and agammaglobulinemia
Mus musculus, Alliance of Genome Resources disease annotations

A syndrome characterized by early infantile onset of hypotonia, feeding difficulties, poor overall growth, dysmorphic facies, profound developmental delay, and recurrent upper and lower respiratory infections associated with agammaglobulinemia that has material basis in homozygous mutation in the SEL1L gene on chromosome 14q31.

Identifier: DOID:0070812
Synonyms: NEDHGFA
Parent terms: is a autosomal recessive disease; is a agammaglobulinemia; is a Facies; is a Neurodevelopmental Disorders; is a Muscle Hypotonia
Evidence codes: IEA electronic annotation

Associated genes (1):
- Sel1l (sel-1 suppressor of lin-12-like (C. elegans)): implicated via orthology, IEA based on SEL1L (Hsa)
